PMC9936149-Table 1.docx-5-ABL1 ABL1
Homo sapiens, Enrichr library Rummagene kinases

Study: PMC9936149
Set type: gene sets mined from supplementary tables of open-access papers
Resource: https://rummagene.com/

Genes (34):
- ALOX12B (arachidonate 12-lipoxygenase, 12R type)
- CEBPA (CCAAT enhancer binding protein alpha)
- ARID2 (AT-rich interaction domain 2)
- ABL2 (ABL proto-oncogene 2, non-receptor tyrosine kinase)
- AKT1 (AKT serine/threonine kinase 1)
- ALK (ALK receptor tyrosine kinase)
- BUB1B (BUB1 mitotic checkpoint serine/threonine kinase B)
- CHEK1 (checkpoint kinase 1)
- CCNE1 (cyclin E1)
- ARID1B (AT-rich interaction domain 1B)
- AURKA (aurora kinase A)
- ARAF (A-Raf proto-oncogene, serine/threonine kinase)
- CDKN2A (cyclin dependent kinase inhibitor 2A)
- BAP1 (BRCA1 associated deubiquitinase 1)
- ATRX (ATRX chromatin remodeler)
- BCL6 (BCL6 transcription repressor)
- ATR (ATR checkpoint kinase)
- ASXL1 (ASXL transcriptional regulator 1)
- BCOR (BCL6 corepressor)
- AKT2 (AKT serine/threonine kinase 2)
- BCL2L11 (BCL2 like 11)
- CDK6 (cyclin dependent kinase 6)
- CCND2 (cyclin D2)
- BRAF (B-Raf proto-oncogene, serine/threonine kinase)
- ARID1A (AT-rich interaction domain 1A)
- CDH1 (cadherin 1)
- ATM (ATM serine/threonine kinase)
- CDK4 (cyclin dependent kinase 4)
- AKT3 (AKT serine/threonine kinase 3)
- BRCA1 (BRCA1 DNA repair associated)
- APC (APC regulator of Wnt signaling pathway)
- BRCA2 (BRCA2 DNA repair associated)
- AR (androgen receptor)
- CDC73 (cell division cycle 73)
